Transcription factor: ZNF146 (zinc finger protein 146)
Species: Homo sapiens
Database: ChEA3 tissue library, retina
Content: genes co-expressed with the factor in samples of this tissue

Co-expressed genes (300):
CBX1, ZNF550, PAXBP1, ZNF260, RBMX, DDX5, SRSF6, UBA2, ZNF627, COIL, CH17-258A22.4, SPIN3, SS18L1, MSL1, ZNF781, RBM39, ZNF664, ZNF227, SMARCE1, NINL, ZNF180, PAFAH1B1, ZNF607, MBTD1, MIS12,
DDX42, MMD, SUMO2, ZNF211, TARDBP, ZCCHC18, OFD1, MKS1, YPEL1, HNRNPH3, POLR3F, THOC1, KIAA0753, DLG3, RTL5, C21orf91, ZNF738, ZNF443, ZNF833P, ZNF404, ZNF222, ZNF565, HNRNPK, LUC7L3, NUDT11,
VN1R108P, TRA2A, SRSF5, NUDT21, ZNF711, GABPA, ADNP, TTC3, HMGN1, HNRNPA3, LTN1, DCAF7, ZNF232, RAB28P5, ZNF112, SAFB, ZIC3, TSLIG3B, ARMCX1, GOLGA6L9, CEP95, SCML2, ZMAT1, TRAPPC13P1, ZNF266,
DHX40, ZNF45, DPY19L3, AC006449.1, AC006449.2, RANP4, ZNF461, IREB2, INSM1, NOL11, CASC3, RNMT, HNRNPA2B1, ZNF175, RP11-242D8.2, NONO, POLG2, EIF4G2, DYNC1I2, DDX39B, RP11-115N12.1, GSE1, RPL22, TMEM121B, RPL21P3,
DDX17, HNRNPD, PRPF39, NPIPA7, ZNF137P, TMSB15B, PRPF38B, ZNF337, RRAGB, TIAL1, RP11-835E18.4, SRSF1, SMIM17, PLCG1, EIF4A2, TEX14BP, ZNF823, ARMCX3, LMAN1, TCAF1, ANP32A, YWHAE, RBBP6, WSB1, EPX,
RBM25, RPAIN, FUS, RAE1, HNRNPUL2, ZNF708, NPIPP1, HNRNPA1, ACIN1, RP4-669P10.19, PBX2, ELP2, HMGB3, CTPS2, ARK2C, LOC102724594, GOLGA6L4, SON, NREP, RP5-981L23.2, DCTN4, KHDRBS1, PHF6, LL22NC03-80A10.6, SKA2,
VEZF1, ZFP1, SLC25A36, PARP16, STX16-NPEPL1, RFPL3S, SUGP2, SMAD4, CDC16, ZNF134, SRSF11, SCML2P2, OGT, NPEPPS, LRCH2, CARD8, H3-3A, DCTN5, SPAG9, CGGBP1, ZNF20, H2BW2, ZNF24, DNMT3B, NCBP2,
CHRNB4, ZNF182, ZNF551, AC084219.2, HNRNPC, ZNF397, MEAF6, ZIK1, SLC7A3, ZRANB2, ZBTB26, CWC25, CCP110, RBBP9, MED4, RBM8A, SRSF3, ZNF491, HTATSF1, ZNF304, MTMR4, CCNI, WDR82, ZNF846, ZFP30,
MEX3C, ZNF776, EWSR1, RIOK3, ZNF763, ZNF251, ZNF682, IGLV5-52, ZNF558, MORF4L1, LRRC37B, MYEF2, DCAF12, RP11-15H20.8, OLIG2, SPIN4, BTF3L4, PPP4R3A, ZNF606, CCDC117, TMSB4XP6, RP11-242D8.3, CRNKL1, PCDH19, RCN2,
ZNF286A, RP11-266L9.6, ZBTB33, PABPN1, TMSB15A, RGL4, RNF138, CD24, RPS3A, PAPOLA, ZNF417, ZNF841, SRSF2, HEATR6, RBM6, RPL7, PHC1, ARMCX5, AMZ2P1, SPIN1, HNRNPDL, GTF2IP4, TOP1, RP11-420K14.3, TP53BP1,
H1-0, ILF3, CLDND1, GDPD1, LYSMD4, EIF3L, RNFT1, RAD21, ZNF737, GPR173, UBTD2, PRPSAP2, SUPT20H, UBE2E1, RPL23AP81, CBX3, CSRNP2, RPL6, CRAMP1, UBTF, ZNF23, CPSF7, TRO, ZC3H7A, NALF2,
RBM17, RP11-673C5.1, TCEAL7, ZNF532, RPL4, LUC7L, ZNF22, YY1, SIRT1, RP11-258C19.4, ANKRD49, CFDP1, TIPRL, BNIP3P9, HMGXB4, DNAAF9, ZFP90, CDKN2AIP, VANGL2, HIC2, ARGLU1, RAB11A, SRP9, RPL9P29, HDAC2
